Gene list: GOBP_REGULATION_OF_MAMMARY_GLAND_EPITHELIAL_CELL_PROLIFERATION
Species: Homo sapiens
Database: MSigDB 2026.2.Hs, GO biological process
Description: regulation of mammary gland epithelial cell proliferation
Exact source: GO:0033599

Members (8):
GATA3, RTN4, ZNF703, RREB1, ROBO1, BRCA2, GPX1, DEAF1
